lacrimoauriculodentodigital syndrome 3
Xenopus tropicalis, Alliance of Genome Resources disease annotations

A LADD syndrome that is characterized by aplasia, atresia or hypoplasia of the lacrimal and salivary systems, cup-shaped ears, hearing loss, and dental and digital anomalies and that has material basis in heterozygous mutation in the FGF10 gene on chromosome 5p12.

Identifier: DOID:0081372
Synonyms: Lacrimo-auriculo-dento-digital syndrome 3; LADD3; LADD Syndrome 3
Parent terms: is a autosomal dominant disease; is a LADD syndrome
Evidence codes: IEA electronic annotation

Associated genes (1):
- fgf10 (fibroblast growth factor 10): implicated via orthology, IEA based on FGF10 (Hsa)
